Organism: Homo sapiens
Source: Alliance of Genome Resources disease annotations
Evidence codes: IEA electronic annotation

Associated genes (1):
- BMPR1A (bone morphogenetic protein receptor type 1A): implicated via orthology, IEA based on Bmpr1a (Mmu)

Disease: Ebstein anomaly
A tricuspid valve disease that is a congenital heart defect in which the septal leaflet of the tricuspid valve is displaced towards the apex of the right ventricle of the heart.
Identifier: DOID:14289
Synonyms: Ebstein's Anomaly; Ebstein's anomaly of common atrioventricular valve; Ebstein's anomaly of right atrioventricular valve; Ebstein's anomaly of tricuspid valve; Ebstein's Malformation; Ebstein Malformation
Parent terms: is a tricuspid valve disease; is a congenital heart disease
